# beta-2 adrenergic receptor binding

Organism: Homo sapiens
Source: Gene Ontology annotations
Aspect: molecular function
Evidence codes: IBA biological aspect of ancestor; IDA direct assay; IEA electronic annotation; IPI physical interaction; ISS sequence or structural similarity

Binding to a beta-2 adrenergic receptor.

Genes annotated directly (5):
- AKAP5 (A-kinase anchoring protein 5): enables, IBA
- GRIA1 (glutamate ionotropic receptor AMPA type subunit 1): enables, IEA
- NEDD4 (NEDD4 E3 ubiquitin protein ligase): enables, IDA PMID:18544533
- NHERF1 (NHERF family PDZ scaffold protein 1): enables, IPI with ADRB2 PMID:9560162
- PDE4D (phosphodiesterase 4D): enables, ISS (occurs in cardiac muscle cell)

Complexes and other annotated entities (1):
- Amyloid-beta protein 42 complex: enables, IPI with ADRB2 (occurs in external side of plasma membrane) PMID:20395454

Identifier: GO:0031698
Parent terms: is a adrenergic receptor binding
